Organism: Mus musculus
Source: Enrichr library MGI Mammalian Phenotype Level 4 2024
Set type: genes associated with a phenotype
Resource: http://www.informatics.jax.org/

Genes (109):
Dnm1, Prokr2, Nos3, Nedd4, Npas4, Arhgap33, Mbp, Slc17a5, Glb1, Braf, Egln3, Nmnat2, Lgi3, Tmem45b, Ppp1r9b, Aadat, Bdnf, Ids, Cp, Neu1, Dst, Pikfyve, Tor1a, Plxnc1, Atp13a2,
Akt3, Apoe, Spg21, Nhlh2, Idua, Man2b1, Tbc1d7, Apaf1, Als2, Klk6, Nr2f1, Afg3l2, Arsg, Ppargc1a, Rorb, L1cam, Rhot1, Htt, Frmpd4, Trak1, Pitpna, En1, Islr2, Ctnna2, Prkn,
Ecpas, Nckipsd, Mpz, Hapln4, Npc1, Hes5, Drd1, Rufy3, Kcnd2, Gpr158, Slc9a6, Lmx1b, Dclk1, Il6, Slc6a15, Syn2, Cacna1a, Fgf2, Stmn2, Ngfr, Hexb, Basp1, Clcn6, Pycr2, Wasf1,
Magi2, Cadps, Nefm, Ret, Hexa, Ndufs4, Naglu, Sort1, Syngap1, Atrn, Psap, Adam22, MIR199A2, C1ql1, Arsa, Il33, Vcp, Cacna2d2, Tyrobp, Clcn7, Cd81, Chrng, Mecp2, Camk2a, Ltn1,
Pmp22, Lmnb1, Zbtb20, App, Mrgprd, Scarb2, Tuba1a, Arhgef9, Or8a1

Gene set: Abnormal Neuron Morphology MP:0002882
